Organism: Homo sapiens
Source: Harmonizome dataset GeneRIF Biological Term Annotations
Set type: biological term
Association: gene-biological term associations from literature-supported statements describing functions of genes
Measurement: association by literature curation

Genes (34):
- ADRA1A (adrenoceptor alpha 1A)
- ADRA2A (adrenoceptor alpha 2A)
- ADRB1 (adrenoceptor beta 1)
- ADRB2 (adrenoceptor beta 2)
- AGER (advanced glycosylation end-product specific receptor)
- AGT (angiotensinogen)
- AGTR1 (angiotensin II receptor type 1)
- CACNA1C (calcium voltage-gated channel subunit alpha1 C)
- CKB (creatine kinase B)
- CKM (creatine kinase, M-type)
- CRP (C-reactive protein)
- CXCR4 (C-X-C motif chemokine receptor 4)
- EGFR (epidermal growth factor receptor)
- HIF1A (hypoxia inducible factor 1 subunit alpha)
- HMOX1 (heme oxygenase 1)
- IL6 (interleukin 6)
- KCNA5 (potassium voltage-gated channel subfamily A member 5)
- KCNH2 (potassium voltage-gated channel subfamily H member 2)
- KCNK10 (potassium two pore domain channel subfamily K member 10)
- KCNK3 (potassium two pore domain channel subfamily K member 3)
- KL (klotho)
- KLK3 (kallikrein related peptidase 3)
- MTOR (mechanistic target of rapamycin kinase)
- NAMPT (nicotinamide phosphoribosyltransferase)
- NFAM1 (NFAT activating protein with ITAM motif 1)
- NOS1AP (nitric oxide synthase 1 adaptor protein)
- PDIA3 (protein disulfide isomerase family A member 3)
- PROM1 (prominin 1)
- PRRX2 (paired related homeobox 2)
- SCN5A (sodium voltage-gated channel alpha subunit 5)
- STAT3 (signal transducer and activator of transcription 3)
- TNFSF11 (TNF superfamily member 11)
- TRPM2 (transient receptor potential cation channel subfamily M member 2)
- TRPV1 (transient receptor potential cation channel subfamily V member 1)

Gene list: blocker
